Set: regulation of dense core granule transport (GO:1904809)
Species: Caenorhabditis elegans
Database: WormEnrichr library Coexpression Predicted GO Biological Process 2018
Set type: genes predicted for the term from their co-expression with genes already linked to it

Genes (200):
sta-1, abts-3, lgc-10, ncx-5, glc-3, aex-6, camt-1, gcy-7, sbt-1, grk-2, gnrr-4, glr-3, gpa-14, npr-4, clip-1, K11H12.9, unc-10, plc-1, gpa-3, gpcp-1, tax-6, dop-1, osm-3, snet-1, nmr-1,
ser-4, scd-2, mec-1, mca-3, mec-4, gbb-1, egl-21, lad-2, unc-32, snt-3, cab-1, snt-7, cpna-4, che-12, ubc-17, trp-2, egl-10, qui-1, trk-1, unc-80, ser-3, unc-77, unc-2, pkc-1, aat-5,
nhr-6, twk-7, zfh-2, npr-17, nlp-14, npr-16, rimb-1, twk-39, ceh-24, klu-1, unc-26, twk-29, glr-1, tom-1, cho-1, cha-1, ida-1, flp-1, ceh-17, lin-14, nsf-1, cfi-1, slo-1, npr-14, unc-73,
aex-3, eat-4, gpa-2, dkf-2, klu-2, ckr-2, cat-1, F21D12.3, egl-8, cdka-1, unc-7, unc-58, tbc-8, madd-4, acy-2, F54C9.7, dgk-1, flp-9, unc-9, daf-5, npr-3, unc-17, egl-2, lgc-56, snn-1,
tyra-3, glr-5, unc-41, dyn-1, gpa-7, lron-14, ptp-3, cmk-1, trp-1, unc-14, lgc-37, npr-27, pde-1, marc-5, lgc-46, tbc-16, rbf-1, hif-1, bug-1, rga-6, lgc-31, tag-180, ccb-1, cal-4, mod-1,
unc-36, mec-14, dop-2, kcnl-2, odr-10, mgl-3, pde-6, egl-47, daf-37, nca-2, kcc-2, unc-49, olrn-1, unc-104, egl-4, ubc-21, pde-4, sulp-1, K09E9.4, unc-16, flp-18, gar-1, mapk-15, gbb-2, acr-5,
daf-4, lgc-30, dop-5, cccp-1, ptl-1, F10E7.9, unc-64, unc-119, syd-1, mec-18, unc-103, jnk-1, acr-19, unc-31, ckk-1, mgl-2, unc-13, pdfr-1, rpm-1, twk-17, sad-1, tpa-1, amt-3, mef-2, unc-18,
cwp-5, slo-2, cpna-5, egl-36, dop-6, lgc-50, unc-25, ncx-4, unc-79, dop-3, sol-1, cls-3, npr-18, avr-14, lgc-58, pde-3, snt-4, kin-1, gcy-15, lin-59, gar-2, rab-3, lgc-39, lgc-57, M03C11.1
